GO term: placenta development
Species: Homo sapiens
Database: Gene Ontology annotations
Description: The process whose specific outcome is the progression of the placenta over time, from its formation to the mature structure. The placenta is an organ of metabolic interchange between fetus and mother, partly of embryonic origin and partly of maternal origin.
Identifier: GO:0001890
Synonyms: placental development; placentation
Parent terms: is a animal organ development
Child terms with annotated genes: embryonic placenta development (26); maternal placenta development (19); placenta blood vessel development (9)
Aspect: biological process
Evidence codes: IBA biological aspect of ancestor; IDA direct assay; IEA electronic annotation; IEP expression pattern; IMP mutant phenotype; ISS sequence or structural similarity; NAS non-traceable author statement; TAS traceable author statement

Genes annotated directly (17):
- ADAM19 (ADAM metallopeptidase domain 19): involved in, IEP PMID:19727588
- ADGRG6 (adhesion G protein-coupled receptor G6): involved in, ISS
- ANG (angiogenin): involved in, NAS PMID:11984825
- ASCL2 (achaete-scute family bHLH transcription factor 2): involved in, NAS PMID:14561729
- BIRC6 (baculoviral IAP repeat containing 6): involved in, IEA
- CITED1 (Cbp/p300 interacting transactivator with ED-rich tail 1): involved in, ISS; IEA
- CUL7 (cullin 7): involved in, IDA PMID:20139075
- E2F7 (E2F transcription factor 7): involved in, ISS; IEA
- E2F8 (E2F transcription factor 8): involved in, ISS; IEA
- FBN2 (fibrillin 2): involved in, IDA PMID:32329225
- LEP (leptin): involved in, IDA PMID:17957153
- MME (membrane metalloendopeptidase): involved in, IEA
- NODAL (nodal growth differentiation factor): involved in, IMP PMID:21356369; IEA
- PLAC1 (placenta associated 1): involved in, IEP PMID:10995572; IEA
- PPARG (peroxisome proliferator activated receptor gamma): involved in, ISS
- PTK2 (protein tyrosine kinase 2): involved in, TAS PMID:20552554
- SOD1 (superoxide dismutase 1): involved in, NAS PMID:12485882

Genes annotated directly: involved in, IBA (4):
PEG10, PHLDA2, RTL1, TEX19

Further genes annotated to more specific terms (43):
- BSG (basigin (Ok blood group))
- BMP5 (bone morphogenetic protein 5)
- FGFR2 (fibroblast growth factor receptor 2)
- ITGB8 (integrin subunit beta 8)
- PARP2 (poly(ADP-ribose) polymerase 2)
- DCAF13 (DDB1 and CUL4 associated factor 13)
- PLK4 (polo like kinase 4)
- HEY2 (hes related family bHLH transcription factor with YRPW motif 2)
- PKD1 (polycystin 1, transient receptor potential channel interacting)
- TAF10 (TATA-box binding protein associated factor 10)
- APELA (apelin receptor early endogenous ligand)
- PARP1 (poly(ADP-ribose) polymerase 1)
- PTN (pleiotrophin)
- STOX2 (storkhead box 2)
- TCF23 (transcription factor 23)
- EOMES (eomesodermin)
- WNT7B (Wnt family member 7B)
- ZNF568 (zinc finger protein 568)
- TPPP3 (tubulin polymerization promoting protein family member 3)
- PRNP (prion protein (Kanno blood group))
- RBPJ (recombination signal binding protein for immunoglobulin kappa J region)
- STC2 (stanniocalcin 2)
- GHRL (ghrelin and obestatin prepropeptide)
- PDGFB (platelet derived growth factor subunit B)
- NDP (norrin cystine knot growth factor NDP)
- TFEB (transcription factor EB)
- IGF2 (insulin like growth factor 2)
- HEY1 (hes related family bHLH transcription factor with YRPW motif 1)
- TMED2 (transmembrane p24 trafficking protein 2)
- GHSR (growth hormone secretagogue receptor)
- STC1 (stanniocalcin 1)
- NDRG3 (NDRG family member 3)
- SPP1 (secreted phosphoprotein 1)
- HAND1 (heart and neural crest derivatives expressed 1)
- GGNBP2 (gametogenetin binding protein 2)
- VDR (vitamin D receptor)
- PKD2 (polycystin 2, transient receptor potential cation channel)
- HES1 (hes family bHLH transcription factor 1)
- PPARD (peroxisome proliferator activated receptor delta)
- SOX15 (SRY-box transcription factor 15)
- GCM1 (GCM transcription factor 1)
- BMP7 (bone morphogenetic protein 7)
- CASP8 (caspase 8)
